GO term: guanosine-3',5'-bis(diphosphate) 3'-diphosphatase activity
Species: Escherichia coli K-12
Database: Gene Ontology annotations
Description: Catalysis of the reaction: guanosine 3',5'-bis(diphosphate) + H2O = diphosphate + GDP + H+.
Identifier: GO:0008893
Synonyms: guanosine-3',5'-bis(diphosphate) 3'-diphosphohydrolase activity; guanosine-3',5'-bis(diphosphate) 3'-pyrophosphohydrolase activity
Parent terms: is a diphosphoric monoester hydrolase activity
Aspect: molecular function
Evidence codes: IBA biological aspect of ancestor; IDA direct assay; IEA electronic annotation

Genes annotated directly (2):
- relA (GDP/GTP pyrophosphokinase): enables, IBA
- spoT (bifunctional (p)ppGpp synthase/hydrolase SpoT): enables, IDA PMID:365225; IEA; IBA
